Gene list: DNA damage checkpoint (GO:0000077)
Species: Caenorhabditis elegans
Database: WormEnrichr library GO Biological Process 2018
Set type: genes annotated to a Gene Ontology biological process

Genes (19):
abl-1, atl-1, chk-2, chkr-2, clk-2, D1053.2, dot-1.1, dot-1.2, dot-1.3, dot-1.4, dot-1.5, gen-1, him-6, hpr-17, hsr-9, mrt-2, uri-1, xpg-1, zyg-8
